Gene set: CONGENITAL NERVOUS SYSTEM ABNORMALITY
Species: Homo sapiens
Database: Enrichr library Jensen DISEASES Curated 2025
Set type: genes associated with a disease
Resource: http://diseases.jensenlab.org/

Genes (92):
ANKLE2, APC2, ARFGEF2, ARX, ASPM, B3GALNT2, B4GAT1, BUB1, CAMSAP1, CASP2, CDK5, CDK5RAP2, CDK6, CDON, CENPE, CEP135, CEP152, CEP85L, CIT, CNOT1, COPB2, CRADD, CRPPA, CTNNA2, CTU2,
DAG1, DCX, DISP1, EML1, FGF8, FGFR1, FKRP, FKTN, FLNA, FOXH1, GLI2, GPR101, KATNB1, KIF14, KIF2A, KNL1, LAMB1, LARGE1, LMNB1, LMNB2, MACF1, MCPH1, MFSD2A, MTHFR, NCAPD2,
NCAPD3, NCAPH, NDE1, NEDD4L, NODAL, NUP37, PAFAH1B1, PCDH12, PDCD6IP, PHC1, PLCH1, PNKP, POMGNT1, POMGNT2, POMK, POMT1, POMT2, PRUNE1, PTCH1, QARS1, RELN, RRP7A, RXYLT1, SASS6, SHH,
SIX3, STAG2, STIL, TCF4, TGIF1, TMTC3, TMX2, TP73, TUBA1A, TUBB2B, TUBG1, TUBGCP2, TUBGCP4, WDFY3, WDR62, ZIC2, ZNF335
